# positive regulation of cell proliferation involved in kidney development

Organism: Homo sapiens
Source: Gene Ontology annotations
Aspect: biological process
Evidence codes: IEA electronic annotation

Any process that activates or increases the frequency, rate or extent of cell proliferation involved in kidney development.

Genes annotated directly (1):
- LIN28A (lin-28 RNA binding posttranscriptional regulator A): involved in, IEA

Further genes annotated to more specific terms (8):
- CFLAR (CASP8 and FADD like apoptosis regulator)
- EGR1 (early growth response 1)
- SERPINB7 (serpin family B member 7)
- MYC (MYC proto-oncogene, bHLH transcription factor)
- PDGFD (platelet derived growth factor D)
- IL6R (interleukin 6 receptor)
- ITGB3 (integrin subunit beta 3)
- PDGFB (platelet derived growth factor subunit B)

Identifier: GO:1901724
Synonyms: up regulation of cell proliferation involved in kidney development; up-regulation of cell proliferation involved in kidney development; upregulation of cell proliferation involved in kidney development
Parent terms: is a positive regulation of cell population proliferation
Regulates: positively regulates cell proliferation involved in kidney development
Child terms with annotated genes: positive regulation of glomerular mesangial cell proliferation (7); positive regulation of metanephric cap mesenchymal cell proliferation (1)
